Organism: Bos taurus
Source: Gene Ontology annotations
Aspect: biological process
Evidence codes: IEA electronic annotation

Genes annotated directly (2):
- ENG (endoglin): involved in, IEA
- NOTCH1 (notch receptor 1): involved in, IEA

Further genes annotated to more specific terms (9):
- SHOX2 (SHOX homeobox 2)
- NOTCH2 (notch receptor 2)
- BMPR2 (bone morphogenetic protein receptor type 2)
- NOG (noggin)
- GATA4 (GATA binding protein 4)
- TBX20 (T-box transcription factor 20)
- BMP10 (bone morphogenetic protein 10)
- MESP1 (mesoderm posterior bHLH transcription factor 1)
- PROX1 (prospero homeobox 1)

GO term: cardiac atrium morphogenesis
The process in which the cardiac atrium is generated and organized. A cardiac atrium receives blood from a vein and pumps it to a cardiac ventricle.
Identifier: GO:0003209
Parent terms: is a cardiac chamber morphogenesis; part of cardiac atrium development
Child terms with annotated genes: cardiac atrium formation (1); cardiac right atrium morphogenesis (2); atrial cardiac muscle tissue morphogenesis (4); atrial septum morphogenesis (4)
